# digestive tract development

Organism: Danio rerio
Source: Gene Ontology annotations
Aspect: biological process
Evidence codes: IBA biological aspect of ancestor; IEA electronic annotation; IGI genetic interaction; IMP mutant phenotype

The process whose specific outcome is the progression of the digestive tract over time, from its formation to the mature structure. The digestive tract is the anatomical structure through which food passes and is processed.

Genes annotated directly (41):
- mon1a (MON1 secretory trafficking family member A): acts upstream of or within, IMP PMID:40174224
- nup62l (nucleoporin 62 like): acts upstream of or within, IMP PMID:25605329
- chd8 (chromodomain helicase DNA binding protein 8): involved in, IBA
- klf5a (KLF transcription factor 5a): acts upstream of or within, IMP PMID:22609551
- ttc7a (tetratricopeptide repeat domain 7A): acts upstream of or within, IMP PMID:31743734
- mapk7 (mitogen-activated protein kinase 7): acts upstream of or within, IMP PMID:37256363
- apc (APC regulator of WNT signaling pathway): acts upstream of or within, IMP PMID:15967793; IMP PMID:19374549; IMP PMID:19450512; IMP PMID:20850014; 1 more
- hhex (hematopoietically expressed homeobox): involved in, IMP PMID:11477693
- dnmt1 (DNA methyltransferase 1): acts upstream of or within, IMP PMID:19946145
- nr5a2 (nuclear receptor subfamily 5, group A, member 2): acts upstream of or within, IMP PMID:28642062
- ezh2 (enhancer of zeste 2 polycomb repressive complex 2 subunit): acts upstream of or within, IMP PMID:27145952; IMP PMID:28887218
- mtor (mechanistic target of rapamycin kinase): acts upstream of or within, IMP PMID:17222402
- mpc1 (mitochondrial pyruvate carrier 1): acts upstream of or within, IMP PMID:28397687
- selenoh (selenoprotein H): acts upstream of or within, IMP PMID:27588899
- dhx15 (DEAH-box helicase 15): acts upstream of or within, IMP PMID:36775210
- urb1 (URB1 ribosome biogenesis homolog): acts upstream of or within, IMP PMID:29246861
- rab11fip5b (RAB11 family interacting protein 5b (class I)): acts upstream of or within, IMP PMID:32973079
- nipbla (NIPBL cohesin loading factor a): acts upstream of or within, IGI with ZFIN:ZDB-MRPHLNO-111201-1, ZFIN:ZDB-MRPHLNO-111201-3 PMID:22039349 | involved in, IBA; IEA
- nol9 (nucleolar protein 9): acts upstream of or within, IMP PMID:26624285
- ahctf1 (AT-hook containing transcription factor 1): acts upstream of or within, IMP PMID:9007249
- mb (myoglobin): acts upstream of or within, IMP PMID:19378255
- rps6ka3a (ribosomal protein S6 kinase A3a): acts upstream of or within, IMP PMID:17222402
- tdgf1 (teratocarcinoma-derived growth factor 1): acts upstream of or within, IMP PMID:9053309
- ppm1kb (protein phosphatase, Mg2+/Mn2+ dependent 1Kb): acts upstream of or within, IMP PMID:17374715
- rnpc3 (RNA-binding region (RNP1, RRM) containing 3): acts upstream of or within, IMP PMID:24516132
- cnot3a (CCR4-NOT transcription complex, subunit 3a): acts upstream of or within, IMP PMID:31231471
- cdx4 (caudal type homeobox 4): involved in, IBA
- ruvbl2 (RuvB-like AAA ATPase 2): acts upstream of or within, IMP PMID:12464178
- fgfr2 (fibroblast growth factor receptor 2): acts upstream of or within, IMP PMID:23484013
- rab11fip5a (RAB11 family interacting protein 5a (class I)): acts upstream of or within, IMP PMID:32973079
- ap1m1 (adaptor related protein complex 1 subunit mu 1): acts upstream of or within, IGI with ZFIN:ZDB-MRPHLNO-140716-1, ZFIN:ZDB-MRPHLNO-140716-2 PMID:24123392
- klf6a (KLF transcription factor 6a): acts upstream of or within, IMP PMID:20430021
- hdac1 (histone deacetylase 1): acts upstream of or within, IMP PMID:18687323
- tbxta (T-box transcription factor Ta): acts upstream of or within, IGI with tbx16 PMID:28658625
- nipblb (NIPBL cohesin loading factor b): acts upstream of or within, IGI with ZFIN:ZDB-MRPHLNO-111201-1, ZFIN:ZDB-MRPHLNO-111201-3 PMID:22039349 | involved in, IBA; IEA
- clmpa (CXADR like cell adhesion molecule a): acts upstream of or within, IMP PMID:22155368; IMP PMID:39763071
- polr3b (polymerase (RNA) III (DNA directed) polypeptide B): acts upstream of or within, IMP PMID:18044988
- eed (embryonic ectoderm development): acts upstream of or within, IMP PMID:34831364
- flna (filamin A, alpha (actin binding protein 280)): acts upstream of or within, IMP PMID:35981053
- myh11a (myosin, heavy chain 11a, smooth muscle): acts upstream of or within, IMP PMID:9007252
- nup54 (nucleoporin 54): acts upstream of or within, IMP PMID:25605329

Further genes annotated to more specific terms (43):
agr2, arxa, ascl1a, cc2d1a, chd7, ddx46, dld, gldc, gpr22a, hand2, hnf1ba, hspb12, ikzf5, invs, med24, mib1, myo1b, myod1, nog3, nphp4, nr6a1a, nr6a1b, pitx2, pllp, prkci,
rargb, rbm19, septin6, shha, six1b, slc12a3, slc20a1a, smo, spaw, tbx1, tbx20, tcf21, tsc2, utp25, vangl2, wrn, wtip, yap1

Identifier: GO:0048565
Parent terms: is a tube development; is a animal gross anatomical part developmental process; part of digestive system development
Child terms with annotated genes: digestive tract mesoderm development (1); digestive tract morphogenesis (27); embryonic digestive tract development (6); pharynx development (3); intestinal epithelial cell differentiation (7); determination of digestive tract left/right asymmetry (10)
